GO term: L-serine O-acetyltransferase activity
Species: Candida dubliniensis CD36
Database: Gene Ontology annotations
Description: Catalysis of the reaction: L-serine + acetyl-CoA = O-acetyl-L-serine + CoA.
Identifier: GO:0009001
Parent terms: is a serine O-acyltransferase activity; is a O-acetyltransferase activity; is a amino acid acyltransferase activity
Aspect: molecular function
Evidence codes: IEA electronic annotation

Genes annotated directly (1):
- CD36_10900 (uncharacterized protein): enables, IEA
